Organism: Mus musculus
Source: miEAA, GO Annotations indirect mature

microRNAs (37):
mmu-let-7b-5p, mmu-miR-101a-3p, mmu-miR-101b-3p, mmu-miR-124-3p, mmu-miR-129-1-3p, mmu-miR-129-2-3p, mmu-miR-136-5p, mmu-miR-144-3p, mmu-miR-15a-5p, mmu-miR-17-5p, mmu-miR-1946a, mmu-miR-1946b, mmu-miR-199b-3p, mmu-miR-200b-3p, mmu-miR-200c-3p, mmu-miR-21a-3p, mmu-miR-26a-5p, mmu-miR-298-5p, mmu-miR-34a-5p, mmu-miR-34b-5p, mmu-miR-34c-5p, mmu-miR-362-5p, mmu-miR-363-5p, mmu-miR-369-3p, mmu-miR-374b-5p,
mmu-miR-425-5p, mmu-miR-429-3p, mmu-miR-449a-5p, mmu-miR-449b, mmu-miR-449c-5p, mmu-miR-539-5p, mmu-miR-546, mmu-miR-709, mmu-miR-7a-1-3p, mmu-miR-7a-2-3p, mmu-miR-7b-5p, mmu-miR-9-5p

microRNA set: negative regulation of microtubule polymerization (GO:0031115)
